(7S)-2-(2-AMINOPYRIMIDIN-4-YL)-7-(2-FLUOROETHYL)-1,5,6,7-TETRAHYDRO-4H-PYRROLO[3,2-C]PYRIDIN-4-ONE
Homo sapiens, DGIdb

Targets (7):
- CDK2 (cyclin dependent kinase 2): inhibitor; GuideToPharmacology
- NIM1K (NIM1 serine/threonine protein kinase): inhibitor; GuideToPharmacology
- TAOK3 (TAO kinase 3): inhibitor; GuideToPharmacology
- CDK1 (cyclin dependent kinase 1): inhibitor; GuideToPharmacology
- CDK9 (cyclin dependent kinase 9): inhibitor; GuideToPharmacology
- CDC7 (cell division cycle 7): inhibitor; GuideToPharmacology
- GSK3B (glycogen synthase kinase 3 beta): inhibitor; GuideToPharmacology
